microRNA set: KMT2D
Species: Homo sapiens
Database: miEAA, NPInter precursor

microRNAs (3):
- hsa-mir-222
- hsa-mir-30c-1
- hsa-mir-320a
